Organism: Rattus norvegicus
Source: Rat Genome Database disease ontology annotations
Evidence codes: ISO sequence orthology

Genes annotated directly (2):
- Cela2a (chymotrypsin like elastase 2A): ISO from ClinVar PMID:31358993
- Lipe (lipase E, hormone sensitive type): ISO from OMIM

Disease: familial partial lipodystrophy type 6
A familial partial lipodystrophy characterized by autosomal recessive inheritance that has material basis in mutation in the LIPE gene on chromosome 19q13.
Identifier: DOID:0070206
Synonyms: familial partial lipodystrophy associated with LIPE mutations; FPLD6; LIPE-related condition; LIPE-related familial partial lipodystrophy; LIPE-related FPLD
Parent terms: is a familial partial lipodystrophy; is a autosomal recessive disease
